# CDK2

Organism: Homo sapiens
Source: Harmonizome dataset Kinase Library Serine Threonine Kinome Atlas
Set type: kinase
Association: substrate-kinase associations from high-thorughput phosphoproteomics data
Measurement: protein phosphorylation by PSPA

cyclin-dependent kinase 2. This gene encodes a member of a family of serine/threonine protein kinases that participate in cell cycle regulation. The encoded protein is the catalytic subunit of the cyclin-dependent protein kinase complex, which regulates progression through the cell cycle. Activity of this protein is especially critical during the G1 to S phase transition. This protein associates with and regulated by other subunits of the complex including cyclin A or E, CDK inhibitor p21Cip1 (CDKN1A), and p27Kip1 (CDKN1B). Alternative splicing results in multiple transcript variants. [provided by RefSeq, Mar 2014] (NCBI Entrez Gene Database, 1017)

Genes (100):
- SSH3 (slingshot protein phosphatase 3)
- IRAK1 (interleukin 1 receptor associated kinase 1)
- SUV39H1 (SUV39H1 histone lysine methyltransferase)
- UCKL1 (uridine-cytidine kinase 1 like 1)
- SMARCAL1 (SNF2 related chromatin remodeling annealing helicase 1)
- PLAGL1 (PLAG1 like zinc finger 1)
- CHAMP1 (chromosome alignment maintaining phosphoprotein 1)
- GLYR1 (glyoxylate reductase 1 homolog)
- HTT (huntingtin)
- AKAP12 (A-kinase anchoring protein 12)
- USP24 (ubiquitin specific peptidase 24)
- BLK (BLK proto-oncogene, Src family tyrosine kinase)
- PDZD8 (PDZ domain containing 8)
- THRAP3 (thyroid hormone receptor associated protein 3)
- FNDC3A (fibronectin type III domain containing 3A)
- ATG4C (autophagy related 4C cysteine peptidase)
- NOP9 (NOP9 nucleolar protein)
- SPEN (spen family transcriptional repressor)
- PARP14 (poly(ADP-ribose) polymerase family member 14)
- TNS3 (tensin 3)
- MKI67 (marker of proliferation Ki-67)
- ANKRD17 (ankyrin repeat domain 17)
- LRCH3 (leucine rich repeats and calponin homology domain containing 3)
- HADHA (hydroxyacyl-CoA dehydrogenase trifunctional multienzyme complex subunit alpha)
- DOP1B (DOP1 leucine zipper like protein B)
- HMGXB4 (HMG-box containing 4)
- CTNNBL1 (catenin beta like 1)
- MSH6 (mutS homolog 6)
- HJURP (Holliday junction recognition protein)
- PRR14L (proline rich 14 like)
- STMN2 (stathmin 2)
- SEC62 (SEC62 preprotein translocation factor)
- PHIP (PHIP subunit of CUL4-Ring ligase complex)
- BCL11B (BCL11 transcription factor B)
- HAO2 (hydroxyacid oxidase 2)
- FZR1 (fizzy and cell division cycle 20 related 1)
- HEBP2 (heme binding protein 2)
- GAREM1 (GRB2 associated regulator of MAPK1 subtype 1)
- NINL (ninein like)
- ZCCHC8 (zinc finger CCHC-type containing 8)
- PRKAG2 (protein kinase AMP-activated non-catalytic subunit gamma 2)
- PTTG1 (PTTG1 regulator of sister chromatid separation, securin)
- PTTG2 (pituitary tumor-transforming 2)
- ZZZ3 (zinc finger ZZ-type containing 3)
- TRIO (trio Rho guanine nucleotide exchange factor)
- CDC6 (cell division cycle 6)
- RAB11FIP4 (RAB11 family interacting protein 4)
- SH3PXD2A (SH3 and PX domains 2A)
- SLF2 (SMC5/6 complex localization factor 2)
- NFIC (nuclear factor I C)
- PHACTR3 (phosphatase and actin regulator 3)
- GSTA2 (glutathione S-transferase alpha 2)
- GSTA3 (glutathione S-transferase alpha 3)
- SRSF12 (serine and arginine rich splicing factor 12)
- FAM111A (FAM111 trypsin like peptidase A)
- FAM135A (family with sequence similarity 135 member A)
- KIAA1217 (KIAA1217)
- C8orf88 (chromosome 8 open reading frame 88)
- DDX24 (DEAD-box helicase 24)
- CDKN2AIP (CDKN2A interacting protein)
- RASGRP1 (RAS guanyl releasing protein 1)
- GSTA1 (glutathione S-transferase alpha 1)
- RABGEF1 (RAB guanine nucleotide exchange factor 1)
- CTSC (cathepsin C)
- MPHOSPH8 (M-phase phosphoprotein 8)
- MGA (MAX dimerization protein MGA)
- GAS2L3 (growth arrest specific 2 like 3)
- XRCC1 (X-ray repair cross complementing 1)
- RAPGEF6 (Rap guanine nucleotide exchange factor 6)
- RAPGEF2 (Rap guanine nucleotide exchange factor 2)
- SSX2IP (SSX family member 2 interacting protein)
- NCOA2 (nuclear receptor coactivator 2)
- NCOA3 (nuclear receptor coactivator 3)
- DAPL1 (death associated protein like 1)
- KRI1 (KRI1 homolog)
- LIMCH1 (LIM and calponin homology domains 1)
- REV1 (REV1 DNA directed polymerase)
- NOS1 (nitric oxide synthase 1)
- NCKAP5 (NCK associated protein 5)
- INPP5F (inositol polyphosphate-5-phosphatase F)
- FLNC (filamin C)
- SGMS1 (sphingomyelin synthase 1)
- KIF1A (kinesin family member 1A)
- KIF1B (kinesin family member 1B)
- KIF1C (kinesin family member 1C)
- METTL15 (methyltransferase 15, mitochondrial 12S rRNA N4-cytidine)
- BLTP3A (bridge-like lipid transfer protein family member 3A)
- SCLY (selenocysteine lyase)
- LIG3 (DNA ligase 3)
- NIPBL (NIPBL cohesin loading factor)
- SLAIN2 (SLAIN family member 2)
- SCML2 (Scm polycomb group protein like 2)
- RB1 (RB transcriptional corepressor 1)
- FLNA (filamin A)
- ZC3H13 (zinc finger CCCH-type containing 13)
- SCAF11 (SR-related CTD associated factor 11)
- MSL2 (MSL complex subunit 2)
- NUFIP2 (nuclear FMR1 interacting protein 2)
- SIPA1L3 (signal induced proliferation associated 1 like 3)
- FAM161B (FAM161 centrosomal protein B)
